# EPLC-272H

Organism: Homo sapiens
Source: Enrichr library DepMap WG CRISPR Screens Broad CellLines 2019
Set type: genes whose CRISPR knockout reduces the fitness of a cancer cell line
Resource: https://depmap.org/

Genes (436):
ACTR3, ADAR, AHCYL1, ALG8, AMBRA1, ANKRD17, APOC1, ARF1, ARF6, ARHGEF7, ARID1A, ARID3A, ARMC6, ARMH1, ARPC2, ASB6, ASF1B, ASL, ASPM, ATG2A, ATP1B3, ATP5F1A, ATP5MG, ATP5PB, ATP6V0E1,
ATXN2L, B3GNT3, B4GALT7, BAZ1B, BCL2L2, BECN1, BHLHA15, BLOC1S3, BOD1L1, BOLA2, BORCS8, BRAF, BRMS1, BTG1, C16orf86, C6orf15, C8orf33, CA5A, CAB39, CAMLG, CASC3, CCDC12, CCDC6, CCNC, CCP110,
CD2BP2, CDC42SE1, CDK12, CDK4, CDK8, CDYL, CENPP, CEP152, CEP97, CHRND, CHTOP, CKS2, CLCC1, CLK2, CLPB, CNOT10, CNTROB, COQ5, COX10, COX19, CPAMD8, CRAMP1, CRIPT, CS, CSDE1,
CTAGE9, CTC1, CTDNEP1, CTU1, CUL7, CYFIP1, CYP4F11, CZIB, DAXX, DAZAP1, DCAF6, DCPS, DDX19B, DENND4A, DHFR2, DHX29, DIAPH3, DLG5, DLGAP5, DMKN, DNAJB1, DNAJB6, DNAJC13, DNMT1, DYRK1A,
EED, EFR3A, EHMT1, EIF3J, EIF4E2, EIPR1, ELOVL1, ELP4, EMC6, EPG5, ESPN, ESRRA, EXOC2, EXT1, EXT2, EXTL3, FAM120A2P, FBXO11, FBXO42, FBXW11, FDX2, FETUB, FGFR1OP2, FGFR2, FIGNL1,
FOSL1, FOXK1, FRS2, FURIN, FZR1, GABPB1, GAL, GFPT1, GGNBP2, GIGYF1, GNAI2, GNAI3, GON4L, GPATCH1, GPC2, GPI, GPR137, GRHL2, GTF2H2, GTSE1, GUCA2A, H1-4, H2AC14, H2AC18, H2AC7,
H2BC10, H2BC15, H2BC18, H2BC21, H2BC3, H3-5, H3C1, H3C11, HEXIM1, HLA-A, HNRNPCL1, HS2ST1, HS6ST1, HSBP1, HSD11B1L, HSPA8, HTT, ICMT, IDH3A, IER3IP1, IFT22, IGF1R, IHO1, ILK, INTS12,
IRS2, ITGA3, ITGB1, JAG1, JKAMP, JUN, JUNB, KBTBD2, KIF18B, KIF22, KIF2C, KLF7, KLHDC8A, KMT2A, KMT2B, KNTC1, KPNA6, KRAS, KRTAP21-1, KRTAP5-3, KRTAP5-9, KRTAP9-4, KXD1, LCE1E, LCMT1,
LCN10, LENG1, LIN52, LIN54, LINC02875, LMNB1, LRCH4, LRRC1, LRWD1, LST1, LTBP3, LUC7L2, LURAP1, MAD2L1BP, MAEA, MAP1LC3B, MAP2K7, MAP3K11, MAP3K7, MAPK1, MAPKAP1, MAPRE1, MARCHF5, MAST3, MATR3,
MBD2, MBNL1, MCM10, MEAF6, MED24, MED25, MED31, MEMO1, MEN1, MGA, MGAT1, MINDY2, MOK, MT2A, MUS81, MXRA7, MYO9B, NDUFA5, NDUFAF1, NDUFB7, NDUFS1, NDUFS3, NFATC2IP, NFKBIB, NIPBL,
NRDC, NSMCE4A, NSUN4, NUFIP1, NUP58, OPA1, OR1E2, OR2A1, OR7G2, OR8A1, OST4, P2RY6, P3H1, PABIR1, PACS1, PALB2, PARN, PCM1, PCNT, PCNX3, PCOLCE, PCSK9, PDCL, PDZK1IP1, PEF1,
PFDN4, PGLS, PGLYRP1, PGPEP1, PIGH, PIK3CA, PIK3R2, PILRA, PKN2, PLCB3, POLR1G, PPIAL4G, PPME1, PPP1R18, PPP2R2A, PRAMEF5, PRCC, PRKACA, PRPF39, PSG8, PSPC1, PTMA, PTP4A1, PXN, PYGM,
RAB10, RAB7A, RANBP3, RBM15, RBM33, RBM4, RBM5, RBSN, RFC1, RGPD2, RIF1, RIT1, RMI2, RMND5A, RNF123, RNF31, RPL26L1, RRAGC, RREB1, SAP130, SCYL1, SDHAF1, SERF2, SH3RF2, SHOC2,
SLBP, SLC2A1, SLC35B2, SLC39A10, SLC3A2, SLC4A5, SLC4A7, SMARCA5, SMG8, SMIM7, SMURF1, SMURF2, SNAI2, SNRPA, SOCS3, SOS1, SOS2, SOX15, SOX9, SPACDR, SPDYE1, SPECC1L, SSB, ST20, STN1,
STT3A, STT3B, SUDS3, SUPT20H, SUZ12, SYNPO2L, TADA1, TADA2B, TAF1A, TAF5L, TAF6L, TBL1XR1, TBP, TEAD3, TFAP4, TIE1, TM7SF2, TMEM127, TMEM167A, TMEM208, TMEM240, TMEM41B, TMEM53, TMEM82, TMEM87A,
TNPO1, TOMM70, TP63, TPBGL, TRAF2, TRIM37, TRIM49C, TRIP12, TRIP13, TRNAU1AP, TRNP1, TSC2, TSC22D2, TSLIG1, TTC14, TUBD1, TVP23C, TXNDC9, TYMS, UBE2C, UBE2J2, UBE2S, UBE2T, UCN, UGCG,
UGP2, UMPS, UPF3A, USE1, USH1G, USP6, UTP6, VDAC1, VKORC1L1, VPS26A, VPS37C, VPS39, VPS45, VPS50, VPS52, VPS54, WBP1L, WDR62, WDR83, WDR83OS, WWTR1, YAP1, YTHDF2, ZBTB7A, ZC3H10,
ZC3H11A, ZC3H13, ZC3HC1, ZFP36L1, ZFR, ZNF169, ZNF281, ZNF629, ZNF691, ZNRD2, ZRANB1
